Organism: Homo sapiens
Source: miEAA, GO Annotations indirect mature

microRNAs (26):
hsa-miR-125b-2-3p, hsa-miR-1288-5p, hsa-miR-155-5p, hsa-miR-296-5p, hsa-miR-3714, hsa-miR-3974, hsa-miR-4293, hsa-miR-4433a-3p, hsa-miR-4457, hsa-miR-4722-5p, hsa-miR-4768-3p, hsa-miR-4786-5p, hsa-miR-513b-5p, hsa-miR-624-3p, hsa-miR-635, hsa-miR-665, hsa-miR-6724-5p, hsa-miR-6773-5p, hsa-miR-6774-5p, hsa-miR-6808-5p, hsa-miR-6840-3p, hsa-miR-6849-3p, hsa-miR-6893-5p, hsa-miR-6894-5p, hsa-miR-935,
hsa-miR-940

microRNA set: conversion of methionyl-tRNA to N-formyl-methionyl-tRNA (GO:0071951)
